protein import into nucleus
Xenopus laevis, Gene Ontology annotations

The directed movement of a protein from the cytoplasm to the nucleus.

Identifier: GO:0006606
Synonyms: establishment of protein localization to nucleus; protein import into cell nucleus; protein nucleus import; protein transport from cytoplasm to nucleus
Parent terms: is a intracellular protein transport; is a protein localization to nucleus; is a import into nucleus; is a establishment of protein localization to organelle
Child terms with annotated genes: ribosomal protein import into nucleus (1)
Aspect: biological process
Evidence codes: IEA electronic annotation; ISA sequence alignment; ISS sequence or structural similarity

Genes annotated directly (3):
- fgf9.S (fibroblast growth factor 9 S homeolog): acts upstream of or within, ISA PMID:16219985
- hikeshi.L (heat shock protein nuclear import factor hikeshi L homeolog): acts upstream of or within, ISS
- ran.L (RAN, member RAS oncogene family L homeolog): acts upstream of or within, ISS; IEA

Genes annotated directly: acts upstream of or within, IEA (28):
- ran.S (RAN, member RAS oncogene family S homeolog)
- ipo13.S (importin 13 S homeolog)
- snupn.L (snurportin 1 L homeolog)
- ipo5.L (importin 5 L homeolog)
- kpna2.S (karyopherin alpha-2 subunit like S homeolog)
- kpna3.S (karyopherin alpha 3 (importin alpha 4) S homeolog)
- tpr.S (translocated promoter region, nuclear basket protein S homeolog)
- ipo5.S (importin 5 S homeolog)
- tnpo2.L (transportin 2 L homeolog)
- kpna4.L (karyopherin alpha 4 (importin alpha 3) L homeolog)
- kpna2.L (karyopherin alpha-2 subunit like L homeolog)
- tnpo1.L (transportin 1 L homeolog)
- kpna7.L (karyopherin alpha 7 (importin alpha 8) L homeolog)
- kpna6.L (karyopherin alpha 6 (importin alpha 7) L homeolog)
- kpnb1.S (karyopherin (importin) beta 1 S homeolog)
- nutf2.L (nuclear transport factor 2 L homeolog)
- kpna4.S (karyopherin alpha 4 (importin alpha 3) S homeolog)
- kpna6.S (karyopherin alpha 6 (importin alpha 7) S homeolog)
- tnpo1.S (transportin 1 S homeolog)
- ipo13.L (importin 13 L homeolog)
- kpna1.L (karyopherin alpha 1 L homeolog)
- tnpo3.L (transportin 3 L homeolog)
- kpna7.S (karyopherin alpha 7 (importin alpha 8) S homeolog)
- kpna3.L (karyopherin alpha 3 (importin alpha 4) L homeolog)
- tnpo3.S (transportin 3 S homeolog)
- kpna1.S (karyopherin alpha 1 S homeolog)
- tnpo2.S (transportin 2 S homeolog)
- ipo4.L (importin 4 L homeolog)

Shown not to apply (1):
- tpr.S : acts upstream of or within, ISS

Further genes annotated to more specific terms (1):
- ipo7.L (importin 7 L homeolog)
